Organism: Homo sapiens
Source: Harmonizome dataset MiRTarBase microRNA Targets
Set type: microRNA
Association: target gene-microRNA associations from low-throughput or high-throughput microRNA targeting studies
Measurement: association by data aggregation

Genes (488):
E2F5, KLC1, H4C15, MRPS26, H3-3A, TXNRD1, AKR1A1, CCNL1, RPS2, RNF167, GORASP2, SLC1A5, IMPA1, MCM7, ZC3H4, SLC2A14, TOMM40, RTN4, H3C6, IMP3, LEF1, KHDRBS1, DLL1, CALD1, RAP2A,
PPP6R3, POGZ, H4C9, D2HGDH, GIGYF2, PRR12, TSN, ZSWIM7, RBM15B, MCM2, DDX24, PKP2, MAPK3, RBM26, GRM7, WNT1, VEGFA, ERLIN1, PLPBP, NT5C2, H3C11, MDM4, CEP170, RPIA, NUDT5,
VAMP2, CDC20, GFPT1, SNAP23, GPI, GTF3C3, LRRC28, IK, IMPDH2, CDAN1, AP2M1, FXR1, GYG1, EXT2, SFN, B4GALT3, MAP3K7, THOC2, MMS19, CKAP5, H4C6, AFAP1L2, QDPR, POU2F1, MAP3K9,
RRAS, UBE2S, ADNP, MOV10, AP2B1, ME1, DDX10, UBR4, RNF40, TLE3, PEA15, KIF5B, CAPRIN1, AXL, H4C14, GDI1, H2AC25, H2AC14, AXIN2, POLD1, ADARB1, NUP98, VCL, OGFOD1, DHX38,
RRM2, MTDH, MYCN, RAB3GAP2, CORO1B, H3C12, CYB5B, MYB, DCTPP1, GATA4, ITGA6, MTA2, STRAP, TSPAN14, SPI1, TP53, H1-4, VCF1, H4C11, XRN1, CMAS, SNX3, H3C15, H3C3, UTP14A,
H3C1, STAG2, AIMP2, H2BC3, BAG6, SETD3, POLR3E, TTLL12, EPHA5, MKI67, MTMR9, POP1, CLTB, AKR7A2, DRG1, H3C10, METAP1, HMGA2, TRAIP, H3C14, HUWE1, IGF2BP3, H3C7, H2AC4, ACSL4,
RPS7, CAPN1, ECD, RRP1B, H3C13, H2BC6, H2BC26, KIF4A, NELFCD, BCL2L13, CDC25A, ACSL6, NOTCH1, BIRC6, FH, HDAC1, H2BC21, PDGFRA, EMP1, KPNA1, IRGQ, SOX2, WASF2, H4C2, AKR7L,
EPHA2, KIF2A, MAGEA12, KIF2C, CDC23, CSE1L, NUP62, CXCL9, SYNE2, H2AC8, KANSL2, ANAPC5, H4C4, TMOD3, UBAP2, STX1A, MAP1B, CMPK1, SUPT5H, TCOF1, EPB41L2, APEH, MYOF, ZNF598, NUFIP2,
IGF1R, MFN2, H2AC21, UHRF1, APOL2, DEGS1, PYGB, EHD1, HIBADH, TIGAR, KBTBD6, CDC5L, H4C3, ALDH9A1, UBE3C, HPRT1, TMOD2, DDAH2, GRB2, CCND3, MST1, HNRNPUL1, H3-4, CHERP, PPP1R10,
BTF3L4, ZNF644, SNTB2, TNPO1, RRBP1, NOTCH2, ERCC6L, ZFR, SNX12, PTMS, PLCG1, UBP1, CDKN2C, H3P16, MAP2K1, EIF4G1, TNRC18, AHNAK, TASOR, MAGI1, ACTG1, H2AC17, CAD, MTAP, H2AC16,
OPA1, THAP12, SEPTIN7, TXNIP, UCK2, SLC4A7, EPS8L2, TGM2, TPM1, E2F3, GRINA, CDK6, FAH, PWP2, LLPH, GAPVD1, SON, H3C8, CAPG, NCBP2, USP47, CFL1, RAE1, PROSER1, H3C2,
ACSL1, H2AC12, KTN1, XRCC1, MED15, PLIN3, RPL37, ATXN2L, FAM3C, NNT, VPS45, IMMT, TES, STAT1, H2AC20, WDR77, CARF, TJP2, H3C4, CD44, TYMS, CRYAA, ARF6, U2SURP, NASP,
BCLAF1, CCT3, DSP, RCN1, CPT2, ERLIN2, REEP3, FEN1, CDKN2A, H1-3, NUCKS1, DNAJC5, CDK4, SORT1, CTTN, ARHGAP1, SMARCC1, AP2A1, SATB2, CCNE2, DIABLO, YIPF2, FIGN, TNPO3, DDAH1,
NUP42, BMP7, YBX1, YY1, IFNB1, ESYT2, MET, SUGT1, TPD52, PYCR1, H2AC18, HOXB8, SRRM2, GAS1, H4C8, CAPZB, SERPINB1, SMARCC2, RBM33, SH3BGRL3, EFNB1, DTYMK, NDRG1, MRE11, EFHD2,
CAMTA1, MAP4, TBL3, CEBPB, H2BC11, SGPP1, H2BC17, SNRPA1, ZAP70, MAGEA3, BLTP3A, SLC6A16, PTCD3, JAG1, RDH11, GNPDA1, DUT, CYTH1, DNAJB6, GEMIN5, PRPF40A, TFAM, H2AC15, WBP11, SOCS4,
INTS10, H2AC6, MAGEA6, POFUT3, CDC25C, H2BC1, SPTAN1, STAG3L3, H1-10, LDHA, H3-3B, ACSS1, PRR3, H4C1, H1-1, E2F1, FOSL1, AKR1B1, BIRC3, IMPDH1, BCL2, MCM4, KMT2D, UBQLN2, MAGEA2,
LARP1, CCL22, RSU1, H2AC11, ANXA4, CDON, PUM2, H2AC7, PRRC2B, RALB, LRRFIP1, AGO1, FOXP1, CTNNB1, WASHC5, SIRT1, G3BP2, NT5E, MTMR2, HSD17B10, TMEM109, CDKN2AIP, CYP51A1, SEPTIN1, TNFRSF6B,
NCAPG, NANOG, HSPA1A, SLC2A3, SYT1, HNF4A, H1-2, HSPA1B, H4C12, KLB, H4C16, PRIM1, SURF4, AP2A2, VPS37B, TENT5A, S100A2, SENP1, PHF19, H2AC13, ALS2, H1-5, GTF3C1, DHCR7, H2AC19,
DDX56, RBM12, SPTBN1, GDE1, CCND1, DDX21, HDLBP, POLR2A, TATDN2, MCM6, MCM3, STAM2, GANAB, MCMBP, ULBP2, ADO, TFRC, PIGT, MCM5, MYC, TPPP, NSUN5, MYO1C, UBA2, LRRC40,
H2AC1, SMARCA4, KIF11, RBCK1, PNPLA6, RRAGA, SAA1, H4C13, PUS7, MCM10, H4C5, MAP3K1, PPP3R1

Gene set: hsa-miR-34a-5p
Link: http://mirtarbase.mbc.nctu.edu.tw/php/detail.php?mirtid=MIRT000071
